# UCCGUGU

Organism: Mus musculus
Source: miEAA, miRBase Seed family mature

microRNAs (1):
mmu-miR-7683-5p
